Set: MP_DECREASED_LEFT_VENTRICLE_DEVELOPED_PRESSURE
Species: Mus musculus
Database: MSigDB 2026.2.Mm, Mammalian Phenotype Ontology
Description: decrease in the difference between left ventricular systolic and diastolic pressures
Exact source: MP:0003824

Members (6):
Pkn1, Cnot3, Fgf2, Timp3, Des, Terc
